Relations of Homo sapiens FZD2 in MSigDB transcription factor motif sets, through Pathway Commons

FZD2 has its expression controlled by ATP12A; CEBPG; MECOM; POU2F1; SP1; SP3; TCF3; VSX1.